Disease: urocanase deficiency
Species: Xenopus tropicalis
Database: Alliance of Genome Resources disease annotations
Description: A histidine metabolism disease characterized by urocanic aciduria and other variable manifestations including intellectual disability and intermittent ataxia that has material basis in mutation homozygous or compound heterozygous in the UROC1 gene on chromosome 3q21.3.
Identifier: DOID:0112180
Synonyms: encephalopathy due to urocanase deficiency; high urine urocanic acid levels; urocanate hydratase deficiency; urocanic aciduria; UROCD
Parent terms: is a autosomal recessive disease; is a histidine metabolism disease
Evidence codes: IEA electronic annotation

Associated genes (1):
- uroc1 (urocanate hydratase 1): implicated via orthology, IEA based on UROC1 (Hsa)
